# Systemic Viral Infection

Organism: Homo sapiens
Source: Harmonizome dataset DisGeNET Gene-Disease Associations
Set type: disease
Association: gene-disease associations curated from genetic association studies
Measurement: genetic association by data aggregation from genome-wide association and other genetic association studies

Genes (7):
- CASP9 (caspase 9)
- CD19 (CD19 molecule)
- IFNG (interferon gamma)
- IL22 (interleukin 22)
- NBPF1 (NBPF member 1)
- NBPF15 (NBPF member 15)
- ZBTB32 (zinc finger and BTB domain containing 32)

Link: https://www.disgenet.org/browser/0/1/0/C4285789
